GO term: protein localization to phagocytic vesicle
Species: Dictyostelium discoideum
Database: Gene Ontology annotations
Description: A process in which a protein is transported to, or maintained in, a location within a phagocytic vesicle.
Identifier: GO:1905161
Synonyms: protein localisation in phagocytic vesicle; protein localisation to phagocytic vesicle; protein localisation to phagosome; protein localization in phagocytic vesicle; protein recruitment to phagosome
Parent terms: is a protein localization to organelle
Aspect: biological process
Evidence codes: IMP mutant phenotype

Genes annotated directly (2):
- pip5k3 (1-phosphatidylinositol-3-phosphate 5-kinase): acts upstream of or within, IMP (has input vatM; has input vatB; has input ctsD) PMID:30730983; IMP (has input rab7A) PMID:41852341
- DDB_G0275795 (PH domain-containing protein): acts upstream of or within, IMP (has input DDB_G0282575) PMID:35379834
